HS 940.T
Homo sapiens, Harmonizome dataset Klijn et al., Nat. Biotechnol., 2015 Cell Line Gene CNV Profiles

disease: malignant melanoma (Cell Line Ontology, CLO_0004245)

Set type: cell line
Association: gene-cell line associations by copy number variation of gene across cell lines
Measurement: copy number variation by microarray

High copy number (1492):
NAT1, SLC25A37, STC1, NKX3-1, NKX2-6, COL22A1, LINC00208, DUSP26, POFUT3, RNF122, SNORD13, TTI2, MAK16, LINC00293, FAM135B, ASAH1, HPYR1, KCNQ3, FLJ45872, OC90, HHLA1, ADCY8, DOCK5, DMTN, LOC389607,
ERICH1, PEBP4, HR, PDLIM2, FHIP2B, NUDT18, BIN3, BIN3-IT1, CCAR2, BMP1, EGR3, C8orf58, LGI3, REEP4, PHYHIP, LOC401442, LOC100289034, EPHX2, ADAM3A, SORBS3, SCARA5, GFRA2, LOC286114, R3HCC1, FAM90A20,
SFTPC, BLK, DOK2, RHOBTB2, NPM2, LINC00965, FAM90A3, FAM90A15, FAM90A5, FAM90A13, DLGAP2, DEFB109B, USP17L1, USP17L4, FAM66B, ZNF705G, XPO7, CHRNA2, CHMP7, FGF17, LOXL2, NUGGC, LZTS1, LOC100507156, CLU,
LOC100507071, POLR3D, MIR320A, CSMD1, USP17L3, USP17L8, FAM90A12, FAM66E, MIR548I3, ZNF705B, FAM90A10, FAM90A14, FAM90A9, DEFB4B, DEFB4A, DEFB107B, DEFB107A, SPAG11B, SPAG11A, DEFB105A, DEFB105B, FAM90A8, FAM90A18, DEFB106A, DEFB106B,
DEFB103B, DEFB103A, DEFB104B, DEFB104A, FAM90A7, PRR23D2, PRR23D1, FAM90A19, TNFRSF10B, PTK2B, KBTBD11, KCTD9, CDCA2, FAM86B3P, LOC100505727, LRRC3, TNFRSF10A, TNFRSF10A-DT, LOC286083, MCPH1, LRRC3-DT, MYOM2, PIWIL2, GNRH1, LZTS1-AS1,
TNFRSF10D, MIR4287, MIR3674, CLN8, XKR6, CSGALNACT1, ANGPT2, NEFL, ARHGEF10, NEFM, MIR596, SLC39A14, DPYSL2, TSPEAR-AS2, C8orf74, ENTPD4, SCARA3, SLC18A1, ATP6V1B2, TNFRSF10C, MIR4286, TRPM2, LOC254896, LOC286059, PPP3CC,
FAM87A, LOC100287015, ELP3, LOC100131395, MIR598, ADAM7, CLDN14, MSRA, DEFA5, GRIK1, EBF2, PNMA2, DEFA4, CHAF1B, DEFA1B, DEFA3, DEFA1, DEFT1P2, DEFT1P, LOC100507530, DAXX, ZBTB22, XKR5, MTMR7, ADAMDEC1,
LOC157273, DEFA10P, TRIM35, INTS9, STMN4, AGPAT5, MIR4659A, MIR4659B, PNOC, MIR3622A, MIR3622B, SH2D4A, ZNF395, ADAM28, LYRM4, LPL, SOX7, MTMR9, TAPBP, TIAM1, MIR3691, RRP1B, CFAP410, RP1L1, DEFB136,
WDR46, PFDN6, B3GALT4, RGL2, RPS18, TSPEAR, MIR1322, PBK, PINX1, CCDC25, ADRA1A, EXTL3, MIR124-1, MIR124-1HG, PRSS55, TRMT9B, KRTAP13-1, URB1, DEFB134, DEFB135, MIR548H4, GS1-24F4.2, PSD3, KRTAP19-6, KRTAP19-7,
KRTAP6-3, KRTAP22-2, KRTAP22-1, KRTAP6-2, KRTAP6-1, PPT2-EGFL8, EGFL8, ATF6B, FKBPL, TNKS, PSD2, PDGFRL, KRTAP20-4, KRTAP20-1, MRAP, FBXO16, AGPAT3, PSMG4, NAT2, FDFT1, HLCS, PDXK, C4A, PPP1R3B, VPS52,
C4B, DXO, TNXB, TNXA, WHR1, CYP21A1P, C4B_2, CYP21A2, DLC1, BNIP3L, NEIL2, PPP1R3G, MORC3, TRAPPC10, PPT2, LOC100507547, PRRT1, SKIC2, FAM66A, GRIK1-AS1, POFUT2, MIR3934, UQCC2, DEFA6, KRTAP15-1,
KRTAP19-2, KRTAP19-3, KRTAP19-1, KRTAP19-4, LOC649352, KRTAP13-4, KRTAP13-3, LINC00307, CLDN8, KRTAP19-5, SLC7A2, SNORA80A, URB1-DT, LINC02905, DSCR8, HSF2BP, LOC100128993, PPP2R2A, FARS2, SLC35G5, ESCO2, GRIK1-AS2, MTUS1, DEFB1, SLC22A23,
KRTAP20-3, KRTAP20-2, NELFE, MIR1236, KRTAP10-1, CFB, OR4F21, CTSB, RRP1, CSTB, GSDMC, AGPAT1, GATA4, NSAP11, TUSC3, RPL23AP53, MIR597, ZNF596, LOC100129129, BPHL, TUBB2B, RNF5, RUNX1, KIFC1, TDH,
LOC100506990, FAM86B2, DEFB109A, FAM90A25P, MIR4327, KRTAP13-2, CBR3-AS1, CLDN17, SNORD48, SNORD52, VWA7, HSPA1L, VARS1, LSM2, HSPA1B, HSPA1A, MIR4660, DEFB130A, ABCG1, H2BC5, SLC37A1, SNHG32, IP6K3, H1-4, SIM2,
PWP2, SGCZ, CDYL, PRAG1, GSR, UBXN8, KRTAP26-1, LOC100287329, ZDHHC2, KRTAP24-1, KRTAP25-1, LOC642852, CBR3, DOP1B, DSCR4, ERI1, FAM167A-AS1, KIF13B, HMBOX1, MIR548V, MIR3148, C2, EHMT2, ZBTB12, LEPROTL1,
SARAF, KRTAP10-9, KRTAP10-10, MBOAT4, GPSM3, SLC44A4, RBPMS, H4C3, H2AC6, H1-6, MIS18A, H2BC4, KRTAP21-3, FGL1, KRTAP21-2, KRTAP21-1, KRTAP10-3, KRTAP10-2, LINC02209, LOC284837, GTF2E2, PXDC1, ITPR3, LOC100507194, LTA,
GPANK1, DCTN6, PBX2, CSNK2B, LINC00313, SLX9, TUBB2A, PHF1, CUTA, AGER, MIR5004, LOC100507336, GRM4, NOTCH4, GATD3, LOC100133286, LOC100133267, ZNF705D, NEU1, BAG6, PRRC2A, APOM, C6orf47, AIF1, SNORA38,
CLIC1, FAM167A, KRTAP10-4, RBPMS-AS1, PCM1, LINC00160, VPS37A, CNOT7, SYNGAP1, FZD3, SMIM18, TEX15, RIPK1, KRTAP10-8, TFAP2D, KRTAP27-1, KRTAP23-1, LINC01426, TFAP2B, DUSP4, FAM86B1, FAM90A2P, FAM85A, LOC729732, MSH5,
MSH5-SAPCD1, KRTAP10-7, KRTAP10-5, KRTAP10-6, GMDS-DT, HFE, PIGP, H1-2, KCNE1, MIR4760, H4C2, H4C1, H3C2, H2AC4, H3C1, LINC01547, LY6G6C, LY6G6E, LY6G6D, MIR4646, MPIG6B, LY6G5C, LY6G5B, DDAH2, LY6G6F,
ABHD16A, MIR4288, H3C3, H2BC3, H1-1, NFKBIL1, FAM217A, H2BC6, SAPCD1, CBS, INTS10, NCR3, TNF, LST1, LTB, MX2, KRTAP11-1, MFHAS1, APP, PPP2CB, LOC100507506, MSR1, HCG25, ECI2, TEX56P,
EXOC2, DSCR10, MIR155HG, LINC00515, MIR155, MRPL39, SLC5A3, MRPS6, RPS10, F13A1, LOC285768, HUS1B, H4C5, H4C4, H3C4, H2BC7, H2AC7, KRTAP8-1, FBXO25, KCNE2, FAM66D, MIR5683, FAM3B, ADARB1, RUNX1-IT1,
SLC19A1, ZBTB9, LINC00310, USP17L2, USP17L7, LOC392196, DDX39B, ATP6V1G2-DDX39B, TTC3, SMIM11, LOC100506403, DSCR9, UMODL1-AS1, H4C9, H2AC11, H2BC12, H2AC12, MIR3143, LOC100129033, EVA1C, ZNF295-AS1, KRTAP7-1, UMODL1, CBR1, MCCD1,
MIR802, EPCIP-AS1, EPCIP, MLN, LEMD2, KRTAP19-8, PFKL, PAXBP1, BACE2, PDE9A, LINC00317, PRSS16, RREB1, PCBP3, LOC150051, BACH1, SUMO3, KCNJ15, COL18A1-AS1, UBE2G2, WRN, DSCAM-IT1, LINC00315, PRP4K, BMP6,
ATP6V1G2, SNORD84, SNORD117, PPARD, MIR1275, PURG, LONRF1, TXNDC5, LOC388820, H2BC11, CLIC6, RSPH1, DNMT3L, FOXF2, LOC339622, ITSN1, LOC100129461, MIR3926-2, MIR3926-1, LINC00319, DTNBP1, H2BC8, BRD2, SOD1, SCAF4,
KU-MEL-3, RPS10-NUDT3, MX1, RPL10A, FANCE, SETD4, RCAN1, U2AF1, LOC100653247, SMIM29, HMGA1, MIR383, ITGB2-AS1, MICU3, LOC340357, LINC00589, RPP40, FGF20, TEAD3, WDR4, BAK1, JAM2, SSR4P1, RIPPLY3, H2AC8,
H3C6, H4C13, H3C11, LINC00316, H4C11, H1-5, H4C12, H2BC15, H2AC16, H2AC15, MDC1, FLJ43763, NUDT3, PLAC4, ICOSLG, VPS26C, MIR4645, SERPINB9P1, LINC00336, GGNBP1, LY86-AS1, HLA-DMA, SPDEF, TUBB, PACSIN1,
CLDN23, SSR1, COL18A1, PRDM15, PAK1IP1, FOXQ1, PNPLA1, PHACTR1, LINC01016, DSCAM, POM121L2, PAXBP1-AS1, CAGE1, SYNJ1, CFAP298, TDRP, IFNAR1, LOC100129027, TFF3, KRTAP12-1, ATP5PF, GABPA, DUSP22, H3C10, H2BC13,
H2BC14, H2AC13, H2AC14, HUNK, BNIP5, FOXC1, TRIM38, SERPINB1, PTTG1IP, C8orf48, MIR4639, MYLIP, CCHCR1, GMPR, CRYAA, LOC100288336, C2CD2, LINC00189, KRTAP12-4, KRTAP10-11, KRTAP12-3, KRTAP12-2, ERG, LOC100270746, FLOT1,
NRM, AIRE, JARID2, LINC00163, TAF11, IFNGR2, KRTAP10-12, IER3, PSORS1C2, CYP39A1, TMEM14C, TCF19, LOC100506379, LOC100653005, SNRNP48, C6orf52, TRIM27, GCNT2P1, PICSAR, RING1, H3C12, SLC39A7, MIR219A1, RXRB, HSD17B8,
RIOK1, COL11A2, TMEM14B, MIR3197, TAP1, PSMB8, PSMB8-AS1, SERPINB9, MAK, LOC100506207, LOC401242, UBASH3A, ZNF76, DEF6, LINC00158, BTNL2, KCNJ6, LOC100130357, PPP1R18, DHX16, LINC00240, IRF4, GUSBP2, PSORS1C1, HTATSF1P2,
CDSN, GUSBP4, POM121L14P, SERPINB6, LINC01011, OLIG2, OLIG1, DNAJC28, CUL7, KLHDC3, MEA1, RRP36, MRPL2, TMEM50B, SIK1, LINC00323, KLC4, OR2H1, ZNF311, BLTP3A, RCAN2, LINC00322, HLA-DPB1, NRN1, HLA-DOA,
GFOD1, ELOVL2, NQO2, POU5F1, ATAT1, DSP, TULP1, WRNIP1, MAS1L, GCNT2, H2AC17, H2BC17, PKNOX1, MIR4759, OR2B2, C6orf136, LSS, LOC100131289, PSORS1C3, LINC00649, LOC400863, ANKS1A, SRPK1, LHFPL5, SCUBE3,
SPATC1L, ARMC12, PCNT, HCG23, PSMB9, BRPF3, H4C7, H4C6, H3C7, H1-3, LINC00159, HLA-DPB2, TFF2, LOC285847, TFF1, YBEY, FLJ41733, SCAND3, GPX5, LINC01548, MCM3AP, TAP2, DNPH1, SRF, CUL9,
TRIM31, GCM2, TCP10L, MIR5692B, B3GALT5-AS1, ADAMTS5, CLPS, OR10C1, TMPRSS3, SLC35B3, CRISP1, CMTR1, NDUFV3, ATP5PO, TBC1D7, C21orf58, PGK2, SLC26A8, ELOVL2-AS1, MRPS18B, ATXN1, CRISP2, HULC, CRISP3, MUCL3,
MCM3AP-AS1, LINC01600, LINC01012, PPP2R5D, TTBK1, OR11A1, MIR3686, HLA-DMB, FKBP5, RIPK4, CLPSL1, CLPSL2, HCG27, LINC01015, MIR5690, TMPRSS2, C21orf91, LINC00114, HIVEP1, C21orf91-OT1, SYCP2L, DEFB114, DEFB113, DEFB133, FAM50B,
CAP2, GET1, LINC03147, MAPK14, IFNAR2, IL10RB-DT, GTPBP2, ENPP5, BLOC1S5-TXNDC5, POLR1HASP, FAM8A1, TRIM26, HLA-DPA1, MAD2L1BP, PPP1R10, H2BC9, H3C8, MYLK4, GPX6, H2BC10, ITGB2, ETS2, PTK7, RSPH9, ADGRF4,
HLA-J, GTF2H4, RNF39, TFAP2A, TFAP2A-AS1, MOCS1, POLH, LY86, FTCD, SMIM13, NUP153, OR12D2, CD83, TCP11, TJAP1, POLR1C, LRRC73, YIPF3, DLK2, H4C8, ERVFRD-1, MUC21, LINC00518, NEDD9, HEMK2,
ETV7, JARID2-AS1, RBM24, VARS2, RNF8, LTN1, PCP4, MAPK13, BRWD1, MRPS18A, USP16, CCT8, RWDD2B, UBD, BLOC1S5, PEX6, CCDC167, NKAPL, IL10RB, MIR5689, OPN5, MIR3925, SLC25A27, TDRD6, CDKN1A,
APOBEC2, NFYA, OARD1, ADCY10P1, TREML1, TREM2, NRG1, ENPP4, PTCHD4, LOC100506431, HMGN1, PPP1R11, POLR1H, PSMG1, GNMT, ADAMTS1, PLA2G7, LINC00161, ADTRP, HLA-B, VN1R10P, BTN1A1, EEF1E1-BLOC1S5, HCG11, B3GALT5,
MAP3K7CL, HMGN4, STMND1, LCA5L, TOB2P1, ZSCAN9, DAAM2, RHAG, TDRG1, LOC100505635, ABCF1, MIR877, ABCC10, HLA-L, XPO5, BRWD1-AS1, LOC100652972, SH3BGR, SLC17A4, ZNF318, SLC17A1, COL6A2, ZKSCAN8, LOC100294145, CD2AP,
SFTA2, ZKSCAN8P1, TMPRSS15, TBC1D22B, OR2B6, HCG9, GABBR1, ZNF451, TRIM15, TSPO2, UNC5CL, EEF1E1, OR2H2, ZSCAN26, CHODL, BEND6, SNORD32B, ZKSCAN4, LOC285819, SOX4, CNPY3, PRL, TREML2, DDR1, CLIC5,
MIR3156-3, COL6A1, PGBD1, ADGRF1, IGSF5, HLA-DOB, PTCRA, SLC17A3, EDN1, DIP2A-IT1, ABT1, TMEM217, PIM1, BTN2A1, LINC00113, SLC17A2, PIP5K1P1, CPNE5, HCG22, MIR4640, RAB44, TRIM10, ANKRD66, ZNF204P, LINC00951,
TRIM39-RPP21, FGD2, HCG18, RPP21, TRIM39, SIRT5, MUC22, TRIM40, ADGRF2P, SLC22A7, CRIP3, H2BC1, H2AC1, RANBP9, NOL7, LOC400867, ZNF391, H2AC2P, ZSCAN16, ZSCAN16-AS1, ZSCAN12P1, ZNF165, KIAA1586, ZNF322, PRR3,
SCARNA27, ADGRF5, MCUR1, PRMT2, MEP1A, MOG, ZSCAN12, PPIL1, UNC5D, ZSCAN23, BTN3A3, HLA-DRA, BAG2, RAB23, CASC15, RNF182, DCDC2, MTCH1, CARMIL1, LINC00111, POTED, C6orf15, IFITM4P, LIPI, GPLD1,
MICB, BTN2A2, CYYR1, BTN2A3P, BTN3A1, MLLT10P1, KAAG1, DEK, DIP2A, ZFP57, ALDH5A1, HLA-DQA2, S100B, ZSCAN31, ZKSCAN3, MRS2, HLA-F, SLC29A1, PI16, FRG1BP, NRSN1, LINC00479, LINC00112, C6orf89, C6orf141,
LOC100134091, SCGN, HLA-F-AS1, KIF6, RNF144B, MMUT, MIR548A1, MLIP, HLA-DQB2, PKHD1, GNL1, MIR3135B, ZNF184, BTN3A2, TREML3P, TRAM2, MIR548X, NRG1-IT3, KDM1B, TREML4, EFHC1, VEGFA, RBM11, GSTA3, LRFN2,
MIR4647, SLC35B2, TNFRSF21, MBOAT1, HSP90AB1, NFKBIE, MICA, MIR5685, CENPQ, HCG4, LOC554223, LOC441956, TMEM151B, GLYATL3, LOC100506188, ELOVL5, CMAHP, RPS16P5, AARS2, DRC5, E2F3, BTBD9, CDC5L, GCM1, MRPL14,
TMEM63B, LINC01549, CAPN11, NBAT1, HLA-C, HCP5, MIR4642, TREML5P, TOMM6, GSTA2, GSTA5, GSTA1, PAQR8, ANKRD20A11P, RN7SK, CILK1, FBXO9, GSTA4, LOC100505711, PEX39, KIAA0319, TPMT, GCLC, KIF13A, RPL7L1,
HLA-E, BYSL, CCND3, TRERF1, BTBD9-AS1, TREM1, NHLRC1, PRICKLE4, HDGFL1, MED20, NCAM2, FOXP4, ID4, TRAM2-AS1, MIR4641, HMGCLL1, RIPOR2, HLA-G, USP49, NCR2, SPATS1, LINC03040, LOC100506885, HCG26, LOC100131047,
PRPH2, FRS3, TBCC, ATP6V0CP3, MDGA1, FLJ45825, MIR4462, KLHL31, GSTA7P, ABCC13, BICRAL, HSPA13, GMNN, C6orf62, FLJ38717, ACOT13, KCNU1, MCM3, MDFI, IL17A, TFEB, MIR206, MIR133B, HLA-DQA1, LOC100509457,
GLO1, LINC01512, KCNK16, HLA-DQB1, DNAH8, TDP2, LRRC1, UBR2, GGTLC1, KCNK17, GLP1R, PGC, SAYSD1, IL17F, KCNK5, MLIP-IT1, MRPS10, SYNDIG1, GUCA1B, GUCA1A, ADAM5, TAF8, SAMSN1-AS1, TMEM14A, SAMSN1,
C6orf132, LOC730101, MACROD2-AS1, LOC388813, NRIP1, FLJ45832, SLC24A3, LOC100507420, LOC100130264, MIR3687-1, MIR3648-1, TEKT4P2, RRBP1, RAB11FIP1, FLJ33581, BRF2, HLA-A, ADGRA2, ERLIN2, LOC728024, PLPBP, FOXA2, LINC00261, STK35, GOT1L1,
LOC100507403, APMAP, ACSS1, ZNF703, SLC4A11, ADRB3, SEC23B, ITPA, DNAAF9, MGME1, PAX1, RALGAPA2, SMIM26, CST7, DSTN, OVOL2, BANF2, KIZ, SNX5, SNORD17, DDRGK1, PDYN, EIF4EBP1, CD93, POMK,
MACROD2, THAP1, DTD1, ENTPD6, DZANK1, LZTS3, VSX1, HGSNAT, RBBP9, LOC284798, SFRP1, LOC100270804, LINC00652, POLR3F, MIR3192, ASH2L, FASTKD5, SIRPA, CST9, FNTA, HOOK3, MIR548AO, HLA-H, RNF170, CST9L,
LINC00656, STAR, UBOX5, PLCB4, TACC1, CST3, MIR4469, LINC01431, NXT1, CST2, FAM182B, UBOX5-AS1, GZF1, SCP2D1, CDS2, CST11, CSTL1, PCNA, PCNA-AS1, SCP2D1-AS1, MIR486-1, PLEKHA2, NAPB, MAVS, CDC25B,
PYGB, LOC388780, SPEF1, CENPB, CST5, POTEA, TMEM230, LSM1, SMOX, TGM6, CST13P, PANK2, LOC100505664, FGFR1, HTRA4, KIF16B, KAT14, BAG4, CST8, SLC23A2, LOC100289308, CST1, LINC00851, GPAT4, CST4,
SNTG1, MIR103B2, MIR103A2, ZMAT4, PET117, DDHD2, PLPP5, LAMP5, RNF5P1, TM2D2, CXADR, ATRN, NINL, NKX2-2, CHRNA6, IKBKB, BTBD3, PCSK2, LINC03042, PRND, POLB, NSD3, TGM3, NKX6-3, CHRNB3,
PSMF1, SNRPB, DKK4, ZNF133, ABHD12, RSPO4, RASSF2, TMEM74B, SNORD119, NANP, PRNT, TRMT6, PTPRA, THBD, AP5S1, ADRA1D, ADISSP, SLC20A2, ADAM9, RNF24, LINC00654, PCED1A, LINC00658, VPS16, LETM2,
CSNK2A1, LOC100507651, ZNF337, LOC100289473, LOC643406, BFSP1, GINS4, AVP, TBC1D20, C20orf202, PXDNL, HSPA12B, ANK1, LINC01433, NOP56, LOC100507464, SLC52A3, FAM110A, ST18, FLRT3, INSM1, LINC01289, TCIM, IDH3B, SNORD86,
SNORD57, SNORA51, SNORD110, SNORD56, IDO1, ZCCHC3, SRXN1, SCRT2, IDO2, LINC00687, MCM8, LOC100287166, SSTR4, CHGB, NRSN2-AS1, VDAC3, SOX12

Low copy number (136):
- FLJ38379
- LOC100509490
- AFAP1-AS1 (AFAP1 antisense RNA 1)
- KHDRBS2 (KH RNA binding domain containing, signal transduction associated 2)
- MIR4798 (microRNA 4798)
- MAN2B2 (mannosidase alpha class 2B member 2)
- CPZ (carboxypeptidase Z)
- GPR78 (G protein-coupled receptor 78)
- SH3TC1 (SH3 domain and tetratricopeptide repeats 1)
- LOC93622
- AFAP1 (actin filament associated protein 1)
- C4orf50 (chromosome 4 open reading frame 50)
- LGSN (lengsin, lens protein with glutamine synthetase domain)
- PTP4A1 (protein tyrosine phosphatase 4A1)
- MIR378D1 (microRNA 378d-1)
- PHF3 (PHD finger protein 3)
- MRFAP1 (Morf4 family associated protein 1)
- JAKMIP1 (janus kinase and microtubule interacting protein 1)
- ACOX3 (acyl-CoA oxidase 3, pristanoyl)
- MIR95 (microRNA 95)
- HTRA3 (HtrA serine peptidase 3)
- PSAPL1 (prosaposin like 1)
- MTRNR2L9 (MT-RNR2 like 9 (pseudogene))
- TRMT44 (tRNA methyltransferase 44 homolog)
- ANKRD6 (ankyrin repeat domain 6)
- FILIP1 (filamin A interacting protein 1)
- MIR4463 (microRNA 4463)
- SLC17A5 (solute carrier family 17 member 5)
- CD109 (CD109 molecule)
- PPP1R14C (protein phosphatase 1 regulatory inhibitor subunit 14C)
- COX7A2 (cytochrome c oxidase subunit 7A2)
- CDC50A (cell division cycle 50 P4-ATPase accessory subunit A)
- LOC100506804
- TBC1D14 (TBC1 domain family member 14)
- LOC389199 (uncharacterized LOC389199)
- S100P (S100 calcium binding protein P)
- KIAA0232 (KIAA0232)
- MRFAP1L1 (Morf4 family associated protein 1 like 1)
- BLOC1S4 (biogenesis of lysosomal organelles complex 1 subunit 4)
- RAET1E-AS1 (RAET1E antisense RNA 1)
- ZDHHC14 (zDHHC palmitoyltransferase 14)
- ACAP2 (ArfGAP with coiled-coil, ankyrin repeat and PH domains 2)
- LOC100129931
- GRPEL1 (GrpE like 1, mitochondrial)
- CFAP184 (cilia and flagella associated protein 184)
- TADA2B (transcriptional adaptor 2B)
- SYNJ2-IT1 (SYNJ2 intronic transcript 1)
- LOC285484
- SYNJ2 (synaptojanin 2)
- FLJ36777
- AKAP12 (A-kinase anchoring protein 12)
- RAET1E (retinoic acid early transcript 1E)
- ULBP3 (UL16 binding protein 3)
- GABRR2 (gamma-aminobutyric acid type A receptor subunit rho2)
- DPPA5 (developmental pluripotency associated 5)
- KHDC3L (KH domain containing 3 like, subcortical maternal complex member)
- OOEP (oocyte expressed protein)
- DDX43 (DEAD-box helicase 43)
- KHDC1 (KH domain containing 1)
- EYS (EGF-like photoreceptor maintenance factor)
- RAET1L (retinoic acid early transcript 1L)
- RAET1K (retinoic acid early transcript 1K (pseudogene))
- KHDC1L (KH domain containing 1 like)
- KCNQ5-AS1 (KCNQ5 antisense RNA 1)
- PLAGL1 (PLAG1 like zinc finger 1)
- EEF1A1 (eukaryotic translation elongation factor 1 alpha 1)
- LOC100507662
- MTO1 (mitochondrial tRNA translation optimization 1)
- LOC100507406
- RAET1G (retinoic acid early transcript 1G)
- CGAS (cyclic GMP-AMP synthase)
- LOC100130476
- KCNQ5 (potassium voltage-gated channel subfamily Q member 5)
- COL12A1 (collagen type XII alpha 1 chain)
- ULBP2 (UL16 binding protein 2)
- ULBP1 (UL16 binding protein 1)
- NHSL1 (NHS like 1)
- TNFAIP3 (TNF alpha induced protein 3)
- HEBP2 (heme binding protein 2)
- ALDH8A1 (aldehyde dehydrogenase 8 family member A1)
- SENP6 (SUMO specific peptidase 6)
- STX11 (syntaxin 11)
- MIR3692 (microRNA 3692)
- MIR3145 (microRNA 3145)
- AIG1 (androgen induced 1)
- CCDC170 (coiled-coil domain containing 170)
- BACH2 (BACH transcriptional regulator 2)
- MTHFD1L (methylenetetrahydrofolate dehydrogenase (NADP+ dependent) 1 like)
- MAS1 (MAS1 proto-oncogene, G protein-coupled receptor)
- MIR548A2 (microRNA 548a-2)
- FUCA2 (alpha-L-fucosidase 2)
- LOC153910 (uncharacterized LOC153910)
- LRP11 (LDL receptor related protein 11)
- CNKSR3 (CNKSR family member 3)
- MIR4282 (microRNA 4282)
- PEX3 (peroxisomal biogenesis factor 3)
- ADAT2 (adenosine deaminase tRNA specific 2)
- AIRN (antisense of IGF2R non-protein coding RNA)
- TMEM242 (transmembrane protein 242)
- PHACTR2 (phosphatase and actin regulator 2)
- IYD (iodotyrosine deiodinase)
- ESR1 (estrogen receptor 1)
- PNLDC1 (PARN like ribonuclease domain containing exonuclease 1)
- OLIG3 (oligodendrocyte transcription factor 3)
- GABRR1 (gamma-aminobutyric acid type A receptor subunit rho1)
- LOC285740
- OGFRL1 (opioid growth factor receptor like 1)
- IMPG1 (interphotoreceptor matrix proteoglycan 1)
- FAXC (failed axon connections homolog, metaxin like GST domain containing)
- ARFGEF3 (ARFGEF family member 3)
- SF3B5 (splicing factor 3b subunit 5)
- B3GAT2 (beta-1,3-glucuronyltransferase 2)
- MIR30A (microRNA 30a)
- MIR30C2 (microRNA 30c-2)
- LOC100422737
- TBPL1 (TATA-box binding protein like 1)
- LINC00472 (long independently transcribed non-coding RNA 472)
- PERP (p53 apoptosis effector related to PMP22)
- AGPAT4 (1-acylglycerol-3-phosphate O-acyltransferase 4)
- HYMAI (hydatidiform mole associated and imprinted)
- TULP4 (TUB like protein 4)
- LYRM2 (LYR motif containing 2)
- ZC2HC1B (zinc finger C2HC-type containing 1B)
- MRPL18 (mitochondrial ribosomal protein L18)
- LOC643623
- LOC645434
- PLEKHG1 (pleckstrin homology and RhoGEF domain containing G1)
- ADGRG6 (adhesion G protein-coupled receptor G6)
- PRDM1 (PR/SET domain 1)
- CITED2 (Cbp/p300 interacting transactivator with ED-rich tail 2)
- TIAM2 (TIAM Rac1 associated GEF 2)
- MDN1 (midasin AAA ATPase 1)
- MYB (MYB proto-oncogene, transcription factor)
- MIR587 (microRNA 587)
- ZBTB2 (zinc finger and BTB domain containing 2)
- RMND1 (required for meiotic nuclear division 1 homolog)
